# GO0043022 ribosome binding

Organism: Homo sapiens
Source: miEAA, miRWalk GO mature

microRNAs (65):
hsa-let-7a-5p, hsa-let-7b-5p, hsa-let-7c-5p, hsa-let-7e-5p, hsa-miR-1-3p, hsa-miR-100-5p, hsa-miR-103a-3p, hsa-miR-106b-5p, hsa-miR-107, hsa-miR-1226-3p, hsa-miR-1227-3p, hsa-miR-124-3p, hsa-miR-125b-5p, hsa-miR-128-3p, hsa-miR-132-3p, hsa-miR-144-3p, hsa-miR-155-5p, hsa-miR-16-5p, hsa-miR-17-5p, hsa-miR-181b-5p, hsa-miR-183-5p, hsa-miR-186-5p, hsa-miR-18a-3p, hsa-miR-18a-5p, hsa-miR-192-5p,
hsa-miR-193b-3p, hsa-miR-21-5p, hsa-miR-218-5p, hsa-miR-22-3p, hsa-miR-222-3p, hsa-miR-23b-3p, hsa-miR-25-3p, hsa-miR-26a-5p, hsa-miR-26b-5p, hsa-miR-296-3p, hsa-miR-30a-5p, hsa-miR-30c-5p, hsa-miR-31-3p, hsa-miR-3200-3p, hsa-miR-320a-3p, hsa-miR-331-3p, hsa-miR-335-5p, hsa-miR-34a-5p, hsa-miR-374b-5p, hsa-miR-375-3p, hsa-miR-378a-5p, hsa-miR-421, hsa-miR-423-3p, hsa-miR-423-5p, hsa-miR-484,
hsa-miR-590-3p, hsa-miR-615-3p, hsa-miR-7-5p, hsa-miR-744-5p, hsa-miR-760, hsa-miR-769-3p, hsa-miR-769-5p, hsa-miR-877-3p, hsa-miR-877-5p, hsa-miR-92a-3p, hsa-miR-92b-3p, hsa-miR-93-3p, hsa-miR-98-5p, hsa-miR-99a-5p, hsa-miR-99b-5p
